Organism: Homo sapiens
Source: DISEASES (Jensen lab), knowledge channel; confidence from 1 to 5

Genes annotated directly (1):
- SLC26A4 (solute carrier family 26 member 4): confidence 5, MedlinePlus

Term: Pendred syndrome
A syndrome characterized by bilateral prelingual sensorineural hearing loss and euthyroid goiter and that has material basis in homozygous or compound heterozygous mutation in the SLC26A4 gene on chromosome 7q.
Identifier: DOID:0060744
Synonyms: autosomal recessive sensorineural hearing impairment and goiter; congenital hypothyroidism due to dyshormonogenesis, 2B; deafness with goiter; genetic defect in thyroid hormonogenesis 2B; Goiter-deafness syndrome; PDS
Parent terms: is a autosomal recessive disease; is a familial thyroid dyshormonogenesis; is a sensorineural hearing loss; is a nodular goiter; is a syndrome
